Organism: Homo sapiens
Source: Harmonizome dataset GeneSigDB Published Gene Signatures
Set type: PubMedID
Association: gene-PubMedID associations by PubMedID of publication reporting gene signature
Measurement: association by data aggregation

Genes (59):
- ABCF2 (ATP binding cassette subfamily F member 2)
- ADM (adrenomedullin)
- AK3 (adenylate kinase 3)
- AKAP12 (A-kinase anchoring protein 12)
- ALDOA (aldolase, fructose-bisphosphate A)
- ANGPT2 (angiopoietin 2)
- BHLHE40 (basic helix-loop-helix family member e40)
- BNIP3 (BCL2 interacting protein 3)
- CDKN1A (cyclin dependent kinase inhibitor 1A)
- COL5A1 (collagen type V alpha 1 chain)
- CORO1A (coronin 1A)
- CTPS1 (CTP synthase 1)
- CXCL8 (C-X-C motif chemokine ligand 8)
- CXCR4 (C-X-C motif chemokine receptor 4)
- EDN1 (endothelin 1)
- EGFR (epidermal growth factor receptor)
- EGLN3 (egl-9 family hypoxia inducible factor 3)
- ENG (endoglin)
- ENO2 (enolase 2)
- EPO (erythropoietin)
- ETS1 (ETS proto-oncogene 1, transcription factor)
- FABP5P11 (fatty acid binding protein 5 pseudogene 11)
- FAM162A (family with sequence similarity 162 member A)
- FHL1 (four and a half LIM domains 1)
- FLT1 (fms related receptor tyrosine kinase 1)
- FN1 (fibronectin 1)
- GJA1 (gap junction protein alpha 1)
- HIF1A (hypoxia inducible factor 1 subunit alpha)
- HK1 (hexokinase 1)
- HK2 (hexokinase 2)
- HMOX1 (heme oxygenase 1)
- HRK (harakiri, BCL2 interacting protein)
- ITGA5 (integrin subunit alpha 5)
- ITPR1 (inositol 1,4,5-trisphosphate receptor type 1)
- KRT18 (keratin 18)
- KRT19 (keratin 19)
- LOX (lysyl oxidase)
- LOXL2 (lysyl oxidase like 2)
- MET (MET proto-oncogene, receptor tyrosine kinase)
- MMP9 (matrix metallopeptidase 9)
- MYC (MYC proto-oncogene, bHLH transcription factor)
- NDRG1 (N-myc downstream regulated 1)
- NT5E (5'-nucleotidase ecto)
- PDGFB (platelet derived growth factor subunit B)
- PKM (pyruvate kinase M1/2)
- PRKCA (protein kinase C alpha)
- RET (ret proto-oncogene)
- SERPINE1 (serpin family E member 1)
- SLC2A3 (solute carrier family 2 member 3)
- SOX9 (SRY-box transcription factor 9)
- SPHK1 (sphingosine kinase 1)
- TAF9B (TATA-box binding protein associated factor 9b)
- TF (transferrin)
- TGFA (transforming growth factor alpha)
- TGFB1 (transforming growth factor beta 1)
- TGFB3 (transforming growth factor beta 3)
- TGM2 (transglutaminase 2)
- TIMP1 (TIMP metallopeptidase inhibitor 1)
- VIM (vimentin)

Set: 20165955-Table2
Study: PMID:20165955
Link: http://genesigdb.org/genesigdb/signaturedetail.jsp?signatureId=20165955-Table2
